Organism: Mus musculus
Source: miEAA, miRWalk GO mature

microRNAs (56):
mmu-miR-541-5p, mmu-miR-136-5p, mmu-miR-7b-5p, mmu-miR-19b-3p, mmu-miR-297a-5p, mmu-let-7c-5p, mmu-miR-181b-5p, mmu-miR-122-5p, mmu-miR-1a-3p, mmu-miR-219a-5p, mmu-miR-27b-3p, mmu-miR-425-5p, mmu-miR-142a-3p, mmu-miR-324-3p, mmu-miR-93-5p, mmu-miR-181a-5p, mmu-miR-449a-5p, mmu-miR-758-3p, mmu-miR-9-5p, mmu-miR-126a-3p, mmu-miR-206-3p, mmu-miR-34b-5p, mmu-miR-223-3p, mmu-miR-190a-5p, mmu-miR-134-5p,
mmu-miR-34c-5p, mmu-miR-101a-3p, mmu-miR-709, mmu-miR-149-5p, mmu-miR-103-3p, mmu-miR-451a, mmu-miR-30e-5p, mmu-miR-16-5p, mmu-miR-106a-5p, mmu-miR-155-5p, mmu-miR-26a-5p, mmu-miR-23b-3p, mmu-miR-340-5p, mmu-miR-191-5p, mmu-miR-15a-5p, mmu-miR-433-3p, mmu-miR-124-3p, mmu-miR-140-5p, mmu-miR-24-3p, mmu-miR-494-3p, mmu-miR-301b-3p, mmu-miR-363-3p, mmu-miR-133a-3p, mmu-miR-96-5p, mmu-miR-375-3p,
mmu-miR-20a-5p, mmu-miR-126a-5p, mmu-miR-106b-5p, mmu-miR-17-5p, mmu-let-7b-5p, mmu-miR-362-5p

microRNA set: GO0046983 protein dimerization activity
